Phenotype: innate immune response
Species: Danio rerio
Database: ZFIN single-gene phenotypes, by affected structure or process
Description: Innate immune responses are defense responses mediated by germline encoded components that directly recognize components of potential pathogens.
Identifier: GO:0045087
Synonyms: innate immunity; nonspecific immune response
Parent terms: is a immune response; is a defense response to symbiont
Aspect: biological process

Genes whose perturbation gives this phenotype (1):
- stat3 (signal transducer and activator of transcription 3 (acute-phase response factor)): (decreased magnitude) stat3<mdu35/mdu35>; i114Tg ZDB-PUB-240111-21; (decreased magnitude) stat3<mdu36/mdu36>; i114Tg ZDB-PUB-240111-21; (decreased magnitude) stat3<mdu35/mdu35>; gl22Tg ZDB-PUB-240111-21; 1 more
